Organism: Mus musculus
Source: Gene Ontology annotations
Aspect: cellular component
Evidence codes: TAS traceable author statement

Genes annotated directly (3):
- Etfdh: part of, TAS PMID:8617498
- Etfa: part of, TAS PMID:8617498
- Etfb: part of, TAS PMID:8617498

GO term: mitochondrial electron transfer flavoprotein complex
A protein complex located in the mitochondrion. It contains flavin adenine dinucleotide (FAD) that, together with an acyl-CoA dehydrogenase, forms a system that oxidizes an acyl-CoA molecule and reduces ubiquinone and other acceptors in the mitochondrial electron transport system.
Identifier: GO:0017133
Parent terms: is a electron transfer flavoprotein complex; is a mitochondrial protein-containing complex; part of mitochondrial matrix
